GO term: Rho protein signal transduction
Species: Aspergillus nidulans FGSC A4
Database: Gene Ontology annotations
Description: An intracellular signaling cassette in which a small monomeric GTPase of the Rho subfamily relays a signal.
Identifier: GO:0007266
Synonyms: Rho mediated signal transduction
Parent terms: is a small GTPase-mediated signal transduction
Aspect: biological process
Evidence codes: IBA biological aspect of ancestor; IEA electronic annotation

Genes annotated directly (1):
- ANIA_00163 (rho GDP-dissociation inhibitor): involved in, IBA; IEA
